GO term: aminophospholipid translocation
Species: Mus musculus
Database: Gene Ontology annotations
Description: The movement of an aminophospholipid molecule from one leaflet of a membrane bilayer to the opposite leaflet.
Identifier: GO:0140331
Parent terms: is a aminophospholipid transport; is a phospholipid translocation
Aspect: biological process
Evidence codes: IEA electronic annotation; IMP mutant phenotype; ISO sequence orthology; ISS sequence or structural similarity

Genes annotated directly (2):
- Atp8a1 (ATPase phospholipid transporting 8A1): involved in, IMP PMID:20224745; ISS; ISO
- Atp8a2 (ATPase, aminophospholipid transporter-like, class I, type 8A, member 2): involved in, ISS

Genes annotated directly: involved in, IEA (5):
- Atp11a (ATPase, class VI, type 11A)
- Atp11c (ATPase, class VI, type 11C)
- Atp8b1 (ATPase, class I, type 8B, member 1)
- Cdc50a (cell division cycle 50 P4-ATPase accessory subunit A)
- Cdc50b (cell division cycle 50 P4-ATPase accessory subunit B)
